ZKSCAN5 (zinc finger with KRAB and SCAN domains 5)
Homo sapiens, ChEA3 tissue library, hematopoietic

Content: genes co-expressed with the factor in samples of this tissue

Co-expressed genes (300):
ABHD17AP8, FGF7P2, GS1-541M1.2, RP11-822E23.5, AC073135.4, RP5-925F19.1, SCN2A, MTCO1P43, RP11-358N4.3, NMNAT1P3, HNF4A, OR7A3P, SNRPCP17, RP11-12D5.2, OR6Q1, LINC02572, NKX3-1, RP11-312J18.7, SMCP, TLR12P, GLUD1P4, FOSL1P1, ENPP7P1, ZNHIT1P1, RP11-790I12.3,
VN1R69P, CEACAMP8, KRTAP4-11, FAM201B, ZNF829, RP11-241F15.5, RP11-1281K21.9, RP1-85D24.1, RP11-159K7.1, HLA-F, RP1-85D24.2, AP000889.2, NEFMP1, ZNF735, KRT18P47, WWC1, RP11-88L20.1, GAPDHP37, RP1-85D24.3, TAAR2, ANKRD26P2, ZNF713, PON2, DNAH3, SRIP3,
CIMAP1D, ARL13B, SRGAP1, DRAM2, AC018865.5, CTC-412M14.6, DMRTA2, POLR1HASP, NBEAL1, MRGPRX1, DNAH17, OR5AK2, ENSAP1, FOSL1, RP11-1016B18.1, FGFR3P5, NME5, MYORG, ASB7, ARHGEF10, AADACL4, SRIP2, TPD52L1, OR4A41P, CATSPERG,
MOGAT3, RP11-545J16.1, TRBV6-9, PLD5, TSLIG3C, USP44, PPP1R2B, TARM1, APCDD1L, APOOP1, SPRED3, XRCC6P4, ERBB2, HES2, VN2R9P, KIR3DX1, TMC7, SIM2, SAG, SLC28A2, ASAP3, DRAXIN, NKAIN1P1, DLGAP1, ZNF114,
LDHAL6CP, GHR, HHATL, TLCD2, SLC1A6, OPRD1, HAMP, SIGLEC11, PDE4C, DACT3, AKR1B15, CTD-2345H1.1, RP11-439K3.4, TCF23, TYRO3, TRPV3, SLC1A2, SAMD5, UNC80, CTD-2290C23.1, AC073065.3, SCN3B, SSUH2, PLA2R1, IZUMO2,
LEP, RP11-269M20.1, USHBP1, FRMD1, RP11-730A19.5, CNKSR3, GGT6, COX6CP6, CTD-2336H13.1, FITM2, CYP3A43, SLC29A4, MYH7B, TMEM130, SYNPO2L, KSR2, AL023806.1, FUT2, GALR1, GLB1L3, BSND, DUOX1, FBXO27, MAS1, CMC2,
BMPR1A, DUX4L18, RGS9, BHMT, GDPGP1, DENND2A, HMGB1P39, SLC30A4, ATP6V0D2, EFCAB11, AP4S1, MYADML, ZNF382, CYB5R4, SSTR2, ABCB5, DLEC1, POPDC1, DKK4, RNF207, TNNT2, KCNV1, STAP2, TSPAN10, RP11-146D12.5,
TMEM121B, HTRA4, AC005086.2, NPFFR1, SHISAL2A, SLC18A1, ZBP1, PRKN, RIMS2, ESR2, AC063976.7, MOBP, RP11-58E21.1, PDLIM3, CYP4F11, PCK1, ADGRF1, WHAMMP3, FGFR2, CFAP221, CHST6, ALDH1L1, RP11-286N22.8, FABP2, RP11-143E21.1,
AC104304.4, ZNF793, DCP1A, SULT2A1, PCDHA4, TIMM21, LGI1, FBLIM1, GABRG3, SHISA2, RPH3A, SIGLEC28P, ADAMTS4, NALCN, GDA, CHRNB4, GTF2IP7, SPACA6, TACC2, MARVELD3, AC008132.13, MAP1LC3C, KDM2B, CA5A, EXOC3L4,
DOCK8-AS1, SERPINA10, SH2D3A, IQANK1, SLC47A1, RARRES2P5, EEF1A1P11, ZNF19, KCTD19, MS4A10, STMND1, OR4A14P, HSPA8P6, RP11-402K9.1, RP11-339B9.1, RP1-34L19.1, OPA3, FER1L4, HAP1, RPS3AP5, PRELP, RPL15P3, CATSPERB, TMEM119, TTLL9,
GYG2P1, SOX13, RP1-296G17.3, SLC52A1, FAM197Y7, CTRC, PCDHGB8P, SLC44A3-AS1, KCNJ5, RP11-195C7.3, KRT15, EEF1A1P9, TMPRSS4, RTN2, METTL8, TMEM191C, WTIP, ADCY2, TSLIG1, ASB18, EEF1A1P8, RSPH6A, AL365202.1, EEF1A1P4, PLEKHA7,
TMEM236, ZBTB26, RSU1P2, EEF1A1P6, TERB1, CCN5, TLL2, RPS3AP26, ZNF528, DMC1, CDKL5, EML1, YWHAQP5, EEF1A1P19, SLC46A1, ZBTB8A, A1BG, NUGGC, ERBB4, FBXO48, MYO15A, ZNF843, THSD4, SCIN, HUNK
